microRNA set: AC017116.11
Species: Homo sapiens
Database: miEAA, NPInter mature

microRNAs (7):
hsa-miR-106a-3p hsa-miR-320c hsa-miR-300 hsa-miR-330-3p hsa-miR-4429 hsa-miR-320b hsa-miR-320d
